# INO80 (INO80 complex ATPase subunit) (part 2 of 2)

Organism: Homo sapiens
Source: TFLink, small- and large-scale evidence

Targets, continued:
MS4A7, MSANTD2, MSANTD3, MSH5, MSI2, MSL1, MSL2, MSRA, MSRB3, MSTO1, MT-ND5, MT1E, MT1H, MT1M, MT2A, MTA2, MTA3, MTAP, MTCL1, MTCL2, MTCL3, MTCP1, MTERF3, MTERF4, MTF1,
MTF2, MTFR1, MTFR1L, MTG2, MTHFD1, MTHFD1L, MTHFD2, MTHFD2L, MTHFR, MTHFS, MTIF2, MTMR1, MTMR10, MTMR12, MTMR14, MTMR2, MTMR3, MTMR4, MTMR7, MTNAP1, MTO1, MTPAP, MTR, MTREX, MTRR,
MTSS1, MTTP, MTUS1, MTUS2, MTX1, MTX2, MUC1, MUC17, MUC20, MUS81, MUTYH, MVB12A, MVD, MVK, MVP, MX1, MX2, MXD1, MXD4, MXRA7, MYADM, MYB, MYBPC2, MYC, MYCBP,
MYCBPAP, MYD88, MYDGF, MYEOV, MYH1, MYH10, MYH15, MYH6, MYH9, MYL12A, MYL3, MYL6B, MYL9, MYLK, MYLK3, MYNN, MYO15A, MYO15B, MYO18A, MYO19, MYO1B, MYO1C, MYO1D, MYO1E, MYO1F,
MYO3A, MYO5C, MYO6, MYO7A, MYO9A, MYO9B, MYOM2, MYOM3, MYOT, MYRF, MYT1L, MZT1, MZT2A, MZT2B, N4BP1, N4BP2, N4BP2L2, NAA15, NAA25, NAA35, NAA38, NAA40, NAA50, NAA60, NAA80,
NAALADL1, NAB2, NACA, NADK, NAE1, NANP, NANS, NAP1L4, NAPB, NAPEPLD, NAPG, NARF, NARS2, NASP, NAT10, NAT9, NAV2, NAXE, NBDY, NBEAL2, NBPF1, NBPF12, NCALD, NCAPD2, NCAPD3,
NCAPG2, NCAPH2, NCBP1, NCDN, NCEH1, NCK1, NCKIPSD, NCOA1, NCOA2, NCOA3, NCOA4, NCOA5, NCOA6, NCOA7, NCOR1, NCOR2, NCSTN, NDC80, NDE1, NDFIP1, NDFIP2, NDRG1, NDRG2, NDRG3, NDST3,
NDUFA11, NDUFA12, NDUFA13, NDUFA2, NDUFA5, NDUFA7, NDUFA9, NDUFAB1, NDUFAF3, NDUFAF6, NDUFAF7, NDUFB1, NDUFB2, NDUFB3, NDUFB5, NDUFB9, NDUFC1, NDUFS1, NDUFS2, NDUFS3, NDUFS4, NDUFV2, NDUFV3, NECAB1, NECAP1,
NECAP2, NECTIN3, NEDD1, NEDD4L, NEGR1, NEIL2, NEK10, NEK11, NEK4, NEK7, NEK8, NELFA, NELFB, NELFCD, NELL1, NEMF, NEMP1, NEO1, NETO2, NEU4, NEURL1, NEURL2, NF1, NF2, NFASC,
NFAT5, NFATC3, NFATC4, NFE2L1, NFE2L2, NFIB, NFIC, NFIX, NFKB2, NFKBIB, NFKBID, NFS1, NFU1, NFX1, NFYA, NFYB, NFYC, NGDN, NGRN, NHEJ1, NHERF1, NHERF2, NHLRC1, NHLRC3, NHP2,
NIBAN1, NID2, NIFK, NIM1K, NIN, NINL, NIP7, NIPAL1, NIPBL, NIPSNAP2, NIPSNAP3A, NIT1, NIT2, NKAIN4, NKAP, NKAPD1, NKIRAS1, NKPD1, NKX2-1, NKX2-5, NKX2-6, NLGN1, NLRC5, NLRX1, NMB,
NMD3, NME1, NME2, NME3, NME9, NMNAT1, NMNAT2, NMRAL1, NMT1, NMT2, NNMT, NOB1, NOC2L, NOCT, NOL11, NOL3, NOL4L, NOL6, NOL9, NOLC1, NOM1, NOP16, NOP2, NOP53, NOP56,
NOP58, NOSIP, NOSTRIN, NOTCH3, NOTUM, NPAS2, NPAS3, NPC2, NPHP3, NPHP4, NPL, NPLOC4, NPM1, NPPC, NPY2R, NQO2, NR1H3, NR1I2, NR2C2, NR2F2, NR3C1, NR4A1, NR4A3, NRBP1, NRBP2,
NRDC, NRF1, NRG1, NRL, NRP1, NRP2, NRXN1, NSA2, NSD1, NSD3, NSF, NSFL1C, NSMAF, NSMCE1, NSUN2, NSUN3, NSUN4, NSUN6, NT5C, NT5C2, NT5C3A, NT5C3B, NT5DC1, NT5M, NTF3,
NTHL1, NTMT1, NTN3, NTN5, NTNG2, NTRK1, NTRK3, NTS, NUAK1, NUBP1, NUBPL, NUCB2, NUCKS1, NUDC, NUDCD1, NUDCD3, NUDT1, NUDT16, NUDT18, NUDT21, NUDT22, NUDT3, NUDT4, NUDT4B, NUDT6,
NUF2, NUFIP2, NUMA1, NUMB, NUMBL, NUP107, NUP133, NUP160, NUP188, NUP205, NUP210L, NUP214, NUP35, NUP37, NUP42, NUP50, NUP54, NUP58, NUP85, NUP88, NUP98, NUSAP1, NUTF2, NXN, NXPH2,
NXT1, OARD1, OAS1, OAS3, OASL, OAZ1, OAZ3, ODAD3, ODAD4, ODR4, OGFOD1, OGFOD2, OGG1, OGT, OIP5, OLA1, OLFM2, OPA1, OPALIN, OPRD1, OPTC, OR10H1, OR1L6, OR2C3, OR2F2,
OR2Z1, OR4A15, OR4D2, OR4D5, OR51F1, OR6Y1, OR9G1, ORC1, ORC2, ORC3, ORC5, ORC6, ORMDL1, ORMDL2, ORMDL3, OS9, OSBP2, OSBPL1A, OSBPL3, OSBPL5, OSBPL6, OSBPL8, OSBPL9, OSGEP, OSGIN2,
OSMR, OSR2, OTUB1, OTUD3, OTUD4, OTUD7B, OTULIN, OVOL1, OXA1L, OXNAD1, OXSR1, OXTR, P2RX1, P2RX4, P2RY6, P3H3, P3H4, P4HB, PA2G4, PAAF1, PABPC1, PABPC4, PABPN1, PACC1, PACRG,
PACS1, PACS2, PACSIN2, PACSIN3, PAF1, PAFAH1B1, PAFAH1B2, PAFAH1B3, PAFAH2, PAGE2, PAGR1, PAIP1, PAK1, PALD1, PALM2AKAP2, PAM, PAN2, PANK1, PANK2, PANK3, PAOX, PAPOLA, PAPSS1, PAQR3, PAQR4,
PAQR8, PARD6A, PARK7, PARN, PARP11, PARP12, PARP2, PARP3, PARP6, PARVA, PARVB, PASK, PATL2, PATZ1, PAWR, PAX8, PAX9, PAXBP1, PAXIP1, PBK, PBRM1, PC, PCBD2, PCBP1, PCBP2,
PCBP3, PCCB, PCDH18, PCDH9, PCDHA12, PCDHB13, PCDHB3, PCDHB5, PCDHB7, PCDHGB4, PCED1A, PCED1B, PCGF1, PCGF2, PCGF5, PCIF1, PCK2, PCLAF, PCMTD1, PCMTD2, PCNA, PCNP, PCNT, PCNX2, PCNX3,
PCNX4, PCOLCE2, PCSK4, PCSK7, PCSK9, PCTP, PCYOX1L, PCYT1A, PDCD1, PDCD11, PDCD2, PDCD5, PDCD6, PDCD7, PDCL, PDE10A, PDE11A, PDE1B, PDE2A, PDE3A, PDE4B, PDE4D, PDE5A, PDE6B, PDE6D,
PDE7B, PDE8A, PDGFD, PDHB, PDIA5, PDILT, PDK1, PDLIM2, PDLIM4, PDLIM7, PDS5A, PDS5B, PDSS1, PDSS2, PDXDC1, PDZD2, PDZD4, PDZD8, PDZRN3, PEAK1, PECR, PELO, PELP1, PENK, PEPD,
PER1, PET100, PET117, PEX1, PEX10, PEX11B, PEX12, PEX13, PEX14, PEX16, PEX19, PEX26, PEX3, PEX5, PFDN4, PFKFB3, PFKFB4, PFKM, PFN1, PFN2, PFN4, PGAM1, PGAP2, PGBD4, PGD,
PGK1, PGM2, PGM3, PGP, PGS1, PHACTR2, PHACTR3, PHAF1, PHAX, PHB1, PHB2, PHC2, PHC3, PHF10, PHF11, PHF12, PHF19, PHF21A, PHF21B, PHF23, PHF24, PHF3, PHF5A, PHF8, PHIP,
PHKB, PHLDA1, PHLDB1, PHLDB2, PHLPP1, PHLPP2, PHPT1, PHYHIPL, PHYKPL, PI16, PI4KA, PI4KB, PIAS1, PIBF1, PICK1, PIDD1, PIF1, PIGB, PIGBOS1, PIGC, PIGH, PIGL, PIGN, PIGO, PIGP,
PIGQ, PIGS, PIGT, PIGU, PIGV, PIGW, PIGX, PIGZ, PIH1D1, PIH1D2, PIK3C2A, PIK3C2B, PIK3C3, PIK3CA, PIK3R1, PIK3R2, PIK3R3, PIK3R5, PIKFYVE, PIMREG, PIP4K2B, PIP4P1, PIP5K1A, PIPOX, PISD,
PITPNC1, PITPNM1, PITPNM2, PITPNM3, PIWIL1, PIWIL4, PJA2, PKD1L1, PKD2, PKD2L2, PKIG, PKM, PKMYT1, PKNOX1, PKP4, PLA2G2E, PLA2G4C, PLA2G4D, PLA2G6, PLA2G7, PLAC8, PLAC9, PLAGL1, PLAT, PLBD1,
PLCB2, PLCD1, PLCD4, PLCG2, PLCH2, PLCXD2, PLD1, PLEC, PLEKHA2, PLEKHA7, PLEKHA8, PLEKHB1, PLEKHB2, PLEKHG4, PLEKHG5, PLEKHH1, PLEKHM1, PLEKHM3, PLEKHO1, PLEKHS1, PLGRKT, PLIN2, PLK2, PLK3, PLK4,
PLOD1, PLOD3, PLPBP, PLPP1, PLPP2, PLPPR2, PLSCR1, PLSCR2, PLXDC1, PLXNA3, PLXND1, PM20D2, PMAIP1, PMEPA1, PMPCA, PMPCB, PMS1, PMS2, PMVK, PNISR, PNKD, PNKP, PNLDC1, PNLIPRP2, PNMA8A,
PNN, PNO1, PNP, PNPLA2, PNPLA3, PNPLA7, PNPLA8, PNPT1, PNRC1, PNRC2, POC1B, POC1B-GALNT4, POFUT4, POGK, POGLUT1, POGLUT2, POGZ, POLA2, POLDIP2, POLDIP3, POLE, POLE2, POLE3, POLG2, POLI,
POLM, POLR1A, POLR1D, POLR1H, POLR2A, POLR2B, POLR2C, POLR2D, POLR2F, POLR2M, POLR3A, POLR3B, POLR3C, POLR3G, POLR3GL, POLR3H, POLRMT, POM121C, POMT2, PON1, PON3, POP4, POP5, POU2AF1, POU2F1,
POU2F2, POU2F3, POU4F1, PPARD, PPAT, PPCDC, PPCS, PPEF2, PPFIA2, PPFIA4, PPFIBP1, PPFIBP2, PPHLN1, PPIA, PPIC, PPIF, PPIL3, PPIP5K2, PPM1A, PPM1D, PPM1F, PPM1G, PPM1K, PPM1L, PPM1M,
PPME1, PPOX, PPP1CC, PPP1R10, PPP1R11, PPP1R12A, PPP1R12B, PPP1R13L, PPP1R14B, PPP1R14C, PPP1R15B, PPP1R18, PPP1R2, PPP1R21, PPP1R37, PPP1R3D, PPP1R3E, PPP1R3F, PPP1R7, PPP1R8, PPP1R9B, PPP2CA, PPP2R1A, PPP2R1B, PPP2R2B,
PPP2R3B, PPP2R3C, PPP2R5A, PPP2R5B, PPP2R5C, PPP2R5D, PPP2R5E, PPP3CA, PPP3CB, PPP3R1, PPP4R1, PPP4R3B, PPP5D1P, PPP6R3, PPRC1, PPT1, PPWD1, PQBP1, PRB2, PRC1, PRCC, PRCD, PRDM10, PRDM11, PRDM15,
PRDM2, PRDM8, PRDX1, PRDX5, PRDX6, PRELID1, PRELID2, PREPL, PRH1, PRICKLE2, PRICKLE3, PRIM1, PRIMPOL, PRKAA1, PRKAB2, PRKACA, PRKACB, PRKAR1A, PRKAR1B, PRKAR2A, PRKAR2B, PRKCB, PRKCE, PRKCG, PRKCH,
PRKCSH, PRKCZ, PRKD3, PRKDC, PRKN, PRM3, PRMT1, PRMT5, PRMT7, PRND, PROC, PROCR, PROKR1, PRORP, PROSER1, PRP4K, PRPF31, PRPF38A, PRPF38B, PRPF40B, PRPF6, PRPH, PRPS1, PRPSAP1, PRPSAP2,
PRR11, PRR13, PRR14, PRR15, PRR19, PRR4, PRR5L, PRR7, PRRC2A, PRRC2B, PRRC2C, PRRT2, PRRT3, PRRX1, PRSS12, PRSS16, PRSS36, PRXL2A, PSCA, PSD, PSEN2, PSENEN, PSG1, PSG11, PSIP1,
PSMA1, PSMA2, PSMA4, PSMA5, PSMA7, PSMB1, PSMB10, PSMB3, PSMB4, PSMB5, PSMB6, PSMB7, PSMC2, PSMC3, PSMC4, PSMC5, PSMC6, PSMD11, PSMD12, PSMD14, PSMD5, PSMD8, PSME1, PSME2, PSME3IP1,
PSME4, PSMF1, PSMG3, PSPC1, PSPH, PSRC1, PSTPIP1, PTBP1, PTBP3, PTCD2, PTCD3, PTCH1, PTDSS1, PTEN, PTER, PTGER4, PTGES3, PTGES3L, PTH2R, PTK2, PTK2B, PTK7, PTMA, PTMS, PTOV1,
PTPA, PTPDC1, PTPMT1, PTPN11, PTPN12, PTPN14, PTPN21, PTPN23, PTPN5, PTPN9, PTPRB, PTPRF, PTPRM, PTPRN, PTPRO, PTPRQ, PTPRZ1, PTRHD1, PTS, PUM1, PUM2, PURA, PURB, PURG, PUS10,
PUS7, PVALB, PWP1, PWWP2A, PXDN, PXK, PXT1, PYCARD, PYCR3, PYGL, PYGO2, PYM1, PYROXD2, PZP, QARS1, QDPR, QPCTL, QRICH1, QRSL1, QSOX1, QSOX2, QTMAN, QTRT1, R3HCC1, R3HCC1L,
R3HDM2, RAB10, RAB11B, RAB11FIP1, RAB11FIP3, RAB13, RAB14, RAB17, RAB1A, RAB22A, RAB24, RAB27A, RAB27B, RAB28, RAB2A, RAB34, RAB35, RAB37, RAB3A, RAB3B, RAB40B, RAB40C, RAB4A, RAB5A, RAB8A,
RABEP1, RABEP2, RABGAP1L, RABGEF1, RABGGTB, RABL3, RABL6, RAC2, RACGAP1, RACK1, RAD1, RAD17, RAD21, RAD23A, RAD23B, RAD51AP1, RAD51B, RAD52, RAD54B, RAD9A, RAD9B, RAE1, RAF1, RAG1, RAI14,
RALA, RALB, RALBP1, RALGAPA1, RALGAPB, RALGDS, RALGPS1, RAMAC, RAN, RANBP17, RANBP3, RANBP6, RANGAP1, RAP1A, RAP1B, RAP1GDS1, RAPGEF1, RAPGEF2, RAPGEF3, RAPGEF6, RAPH1, RARA, RARG, RARS2, RASA1,
RASA2, RASAL2, RASAL3, RASD1, RASGEF1A, RASGRF1, RASGRP1, RASGRP4, RASIP1, RASL10A, RASL11A, RASL11B, RASSF2, RASSF4, RAVER1, RAX, RB1, RBAK, RBAK-RBAKDN, RBBP4, RBBP5, RBBP6, RBBP8, RBM12B, RBM15,
RBM18, RBM22, RBM23, RBM25, RBM26, RBM27, RBM3, RBM33, RBM39, RBM4, RBM42, RBM48, RBM4B, RBM5, RBM7, RBM8A, RBMS3, RBMX, RBPJ, RBPMS, RBX1, RC3H1, RC3H2, RCAN1, RCAN2,
RCC1, RCC2, RCCD1, RCHY1, RCL1, RCN2, RCOR3, RCSD1, RCVRN, RDH11, RECQL4, RECQL5, REEP3, REEP5, REEP6, REG4, REL, RELA, RELB, RELCH, RELT, REPS1, RER1, RERE, RESF1,
REST, RETN, RETREG1, RETREG2, REV1, REX1BD, REXO4, REXO5, RFESD, RFK, RFNG, RFPL3, RFX1, RFX3, RFX5, RFX8, RGL2, RGL4, RGMB, RGS10, RGS12, RGS16, RGS3, RGS5, RGS6,
RGS9BP, RHBDD1, RHBDD3, RHBDF1, RHCE, RHEX, RHOA, RHOBTB1, RHOBTB3, RHOC, RHOF, RHOT1, RIC8A, RICTOR, RIF1, RIIAD1, RIMBP2, RIMKLB, RIMOC1, RIMS3, RIN1, RIN2, RINT1, RIOK1, RIOK2,
RIOK3, RIOX2, RIPK4, RITA1, RLF, RMDN1, RMDN2, RMDN3, RMI1, RMI2, RMND5B, RMP64, RNASE11, RNASEH1, RNASEK-C17orf49, RNASET2, RND1, RND3, RNF10, RNF103, RNF111, RNF126, RNF130, RNF139, RNF14,
RNF145, RNF148, RNF150, RNF157, RNF169, RNF170, RNF181, RNF182, RNF185, RNF187, RNF19A, RNF2, RNF207, RNF212, RNF213, RNF214, RNF220, RNF25, RNF31, RNF34, RNF38, RNF4, RNF41, RNF44, RNF6,
RNH1, RNPEP, RO60, ROBO1, ROBO3, ROBO4, ROCK1, ROCK2, ROM1, ROMO1, RPA2, RPA3, RPAIN, RPAP1, RPAP2, RPEL1, RPGRIP1L, RPH3A, RPH3AL, RPIA, RPL10L, RPL11, RPL12, RPL13, RPL13A,
RPL14, RPL15, RPL18, RPL19, RPL21, RPL22, RPL22L1, RPL23, RPL23A, RPL24, RPL26, RPL27, RPL27A, RPL28, RPL29, RPL3, RPL30, RPL32, RPL35, RPL35A, RPL36A, RPL36AL, RPL37, RPL37A, RPL4,
RPL41, RPL5, RPL6, RPL7, RPL7A, RPL7L1, RPL9, RPLP2, RPN1, RPN2, RPP14, RPP38, RPRD1A, RPRD1B, RPRD2, RPS10, RPS11, RPS12, RPS14, RPS15A, RPS16, RPS17, RPS18, RPS19, RPS19BP1,
RPS2, RPS24, RPS25, RPS26, RPS27A, RPS27L, RPS28, RPS29, RPS3, RPS3A, RPS6KA2, RPS6KB2, RPS8, RPS9, RPTOR, RPUSD3, RRAD, RRAGB, RRAGC, RRAS, RRBP1, RREB1, RRN3, RRP15, RRP1B,
RRP8, RRP9, RRS1, RS1, RSAD1, RSBN1L, RSF1, RSL1D1, RSPH14, RSPRY1, RSRC2, RSRP1, RTCB, RTEL1, RTEL1-TNFRSF6B, RTF1, RTKN, RTKN2, RTN1, RTN4, RTN4IP1, RTP3, RTRAF, RTTN, RUBCN,
RUFY1, RUFY2, RUFY4, RUNX1T1, RUNX2, RUNX3, RUSC1, RUSF1, RWDD1, RWDD2B, RWDD3, RXRA, RXRB, RXYLT1, RYBP, RYR3, S100A10, S100A11, S100A2, S100A6, S100P, S100PBP, S1PR5, SACK1F, SACK1G,
SACS, SAE1, SAFB, SAFB2, SAGE1, SAMD10, SAMD11, SAMD13, SAMD14, SAMD4A, SAMD4B, SAMTOR, SANBR, SAP30BP, SAR1B, SARAF, SARDH, SARNP, SARS2, SART1, SART3, SASH1, SASS6, SATB1, SATB2,
SAXO5, SAXO6, SBNO1, SBNO2, SBSPON, SCAF1, SCAF11, SCAF8, SCAMP3, SCAMP5, SCAND1, SCAND3, SCAP, SCARA5, SCARB2, SCEL, SCFD1, SCFD2, SCG5, SCGB1D1, SCGB3A1, SCHIP1, SCIMP, SCLY, SCMH1,
SCN1A, SCN3A, SCN4A, SCN4B, SCN7A, SCNM1, SCNN1A, SCNN1B, SCO2, SCPEP1, SCRIB, SCRN1, SCRN2, SCTR, SCUBE1, SCUBE2, SCYL1, SCYL2, SCYL3, SDAD1, SDCCAG8, SDF4, SDHAF1, SDHAF2, SDHB,
SDHD, SDR39U1, SEC11A, SEC13, SEC14L1, SEC14L6, SEC16A, SEC16B, SEC22A, SEC22C, SEC23B, SEC23IP, SEC24A, SEC24C, SEC24D, SEC31A, SEC31B, SEC61B, SEC61G, SECISBP2, SECISBP2L, SEH1L, SEL1L2, SELENBP1, SELENOF,
SELENOH, SELENOI, SELENON, SELENOP, SEMA3A, SEMA4A, SEMA4B, SEMA4C, SEMA4D, SEMA5B, SENP1, SENP5, SENP6, SEPHS2, SEPSECS, SEPTIN11, SEPTIN2, SEPTIN5, SEPTIN8, SEPTIN9, SERBP1, SERF2, SERINC3, SERINC5, SERP1,
SERPINA1, SERPINB5, SERPINE2, SERPINF1, SERTAD2, SERTAD3, SESN1, SET, SETBP1, SETD1B, SETD4, SETD5, SETD7, SETDB2, SETX, SF1, SF3A1, SF3A2, SF3B1, SF3B2, SF3B3, SF3B6, SFMBT1, SFMBT2, SFPQ,
SFSWAP, SFT2D3, SFTA2, SFXN4, SFXN5, SGCA, SGCB, SGF29, SGIP1, SGK1, SGK3, SGMS1, SGSM2, SH2B1, SH2D2A, SH2D3C, SH2D5, SH2D7, SH3BGR, SH3BGRL3, SH3BP2, SH3BP4, SH3BP5L, SH3D19, SH3GL1,
SH3GL2, SH3GLB2, SH3RF2, SH3RF3, SH3TC1, SH3TC2, SH3YL1, SHANK1, SHARPIN, SHC1, SHC3, SHC4, SHF, SHISA6, SHISA7, SHKBP1, SHLD1, SHLD2, SHOC2, SHROOM4, SIAH1, SIGLEC1, SIGLEC12, SIGLEC9, SIGMAR1,
SIK2, SIK3, SIL1, SINHCAF, SIPA1, SIPA1L2, SIPA1L3, SIRPG, SIRT1, SIRT2, SIRT7, SIT1, SIVA1, SIX2, SIX4, SIX5, SKA2, SKA3, SKAP1, SKIDA1, SKOR1, SKP1, SKP2, SLA, SLAIN1,
SLC11A2, SLC12A1, SLC12A4, SLC12A5, SLC12A8, SLC13A3, SLC14A1, SLC15A1, SLC15A2, SLC15A4, SLC16A10, SLC16A13, SLC16A14, SLC16A3, SLC16A4, SLC19A1, SLC19A2, SLC1A5, SLC20A1, SLC20A2, SLC22A15, SLC22A2, SLC22A23, SLC22A31, SLC22A4,
SLC23A2, SLC24A4, SLC25A10, SLC25A12, SLC25A16, SLC25A22, SLC25A26, SLC25A27, SLC25A28, SLC25A36, SLC25A37, SLC25A39, SLC25A40, SLC25A43, SLC25A44, SLC25A45, SLC25A46, SLC25A48, SLC25A52, SLC26A7, SLC26A8, SLC26A9, SLC27A1, SLC27A2, SLC27A3,
SLC27A5, SLC28A1, SLC29A1, SLC29A2, SLC2A1, SLC2A11, SLC2A4RG, SLC2A6, SLC30A6, SLC30A9, SLC33A1, SLC33A2, SLC35A1, SLC35A3, SLC35A5, SLC35B1, SLC35C1, SLC35D1, SLC35E1, SLC35F2, SLC35F4, SLC35F5, SLC35G1, SLC35G2, SLC35H1,
SLC36A1, SLC36A4, SLC37A1, SLC37A3, SLC38A10, SLC38A2, SLC38A8, SLC39A1, SLC39A11, SLC39A14, SLC39A3, SLC39A4, SLC39A7, SLC39A9, SLC3A2, SLC40A1, SLC41A1, SLC41A3, SLC43A1, SLC43A3, SLC44A1, SLC44A3, SLC44A4, SLC46A1, SLC46A3,
SLC48A1, SLC4A11, SLC4A1AP, SLC4A8, SLC50A1, SLC5A1, SLC5A2, SLC5A4, SLC5A5, SLC5A6, SLC60A1, SLC61A1, SLC66A3, SLC67A1, SLC6A14, SLC6A15, SLC6A17, SLC6A20, SLC6A8, SLC7A1, SLC7A11, SLC7A6OS, SLC7A7, SLC9A2, SLC9A5,
SLC9D1, SLCO3A1, SLCO4A1, SLCO5A1, SLFN12L, SLFN5, SLIRP, SLIRP-OT1, SLIT2, SLIT3, SLITRK3, SLITRK5, SLMAP, SLN, SLTM, SLX9, SMAD5, SMAD7, SMAD9, SMAGP, SMARCA2, SMARCA4, SMARCAL1, SMARCC1, SMARCD1,
SMARCE1, SMC3, SMC4, SMCHD1, SMCR8, SMDT1, SMG5, SMG6, SMG7, SMG8, SMG9, SMIM10L2A, SMIM10L2B, SMIM12, SMIM14, SMIM15, SMIM19, SMPD3, SMPD4, SMPDL3A, SMR3B, SMS, SMTN, SMTNL1, SMUG1,
SMURF1, SMYD2, SMYD3, SMYD4, SNAI2, SNAP23, SNAP25, SNAP29, SNAPC3, SNAPC4, SNAPIN, SND1, SNRNP40, SNRNP70, SNRPA, SNRPB, SNRPB2, SNRPD1, SNRPD2, SNRPD3, SNRPE, SNRPF, SNTB1, SNTG2, SNUPN,
SNX10, SNX11, SNX12, SNX13, SNX15, SNX16, SNX17, SNX2, SNX20, SNX21, SNX27, SNX29, SNX3, SNX30, SNX33, SNX4, SNX5, SNX8, SOCS2, SOCS4, SOCS5, SOD2, SOHLH2, SON, SORBS1,
SORBS3, SORL1, SOS1, SOST, SOX12, SOX18, SOX30, SOX5, SP1, SP100, SP3, SPACA6, SPACDR, SPAG4, SPAG5, SPAG7, SPAG9, SPARC, SPART, SPATA1, SPATA13, SPATA17, SPATA21, SPATA6, SPATS2,
SPATS2L, SPCS1, SPCS2, SPDYA, SPECC1, SPEG, SPEM2, SPEN, SPESP1, SPG11, SPG7, SPHK2, SPIDR, SPIN1, SPIN2B, SPIN3, SPINT2, SPMIP3, SPMIP8, SPOCK1, SPON2, SPPL2B, SPRED1, SPRED2, SPRED3,
SPRR2G, SPRTN, SPRY1, SPRY2, SPRY4, SPRYD4, SPSB1, SPSB4, SPTAN1, SPTB, SPTBN1, SPTBN4, SPTBN5, SPTSSB, SQLE, SQOR, SQSTM1, SRCAP, SRCIN1, SREBF1, SREK1, SREK1IP1, SRGAP3, SRM, SRP54,
SRP68, SRP72, SRP9, SRPK1, SRPRA, SRPRB, SRRM1, SRRM2, SRRT, SRSF1, SRSF11, SRSF2, SRSF3, SRSF4, SRSF5, SRSF6, SRSF7, SS18, SSB, SSBP3, SSBP4, SSC5D, SSH1, SSR3, SSR4,
SSRP1, SSTR1, SSU72, ST18, ST20, ST3GAL3, ST3GAL4, ST3GAL6, ST6GAL1, ST6GAL2, ST6GALNAC1, ST6GALNAC4, ST6GALNAC6, ST7L, ST8SIA5, STAC, STAC3, STAG2, STAG3, STAM, STAM2, STAMBP, STAP2, STARD10, STARD3,
STARD3NL, STARD4, STARD6, STAT1, STAT2, STAT5A, STAT6, STAU1, STAU2, STC2, STIL, STIM1, STIM2, STIMATE, STIMATE-MUSTN1, STING1, STIP1, STK10, STK11, STK11IP, STK16, STK17B, STK24, STK25, STK3,
STK33, STK38L, STK40, STMN3, STMN4, STMP1, STN1, STOM, STOML2, STON1, STON2, STPG1, STRA6, STRADA, STRADB, STRBP, STRIP1, STRN3, STRN4, STUB1, STX10, STX16, STX16-NPEPL1, STX18, STX1A,
STX3, STX5, STXBP5L, STYX, STYXL1, SUCLA2, SUCLG2, SUCO, SUFU, SUGP1, SUGT1, SULF1, SULF2, SULT4A1, SULT6B1, SUMF2, SUMO2, SUN1, SUN2, SUN3, SUPT3H, SUPT4H1, SUPT5H, SUPT6H, SURF2,
SVIP, SVOPL, SWI5, SWT1, SYBU, SYCE2, SYDE1, SYF2, SYMPK, SYN3, SYNC, SYNCRIP, SYNE1, SYNE2, SYNE3, SYNGAP1, SYNGR1, SYNGR4, SYNJ2, SYNJ2BP, SYNJ2BP-COX16, SYNRG, SYP, SYT16, SYT17,
SYT5, SYTL1, SYTL2, SYVN1, SZRD1, TAB1, TACC3, TACO1, TADA2B, TAF10, TAF15, TAF1A, TAF2, TAF4, TAF6, TAF8, TAF9, TAFA2, TAFA3, TAFAZZIN, TAGLN, TALDO1, TANGO6, TANK, TAOK1,
TAOK2, TAPBPL, TAPT1, TARDBP, TARS1, TARS2, TARS3, TAS1R1, TAS2R14, TASOR, TASOR2, TASP1, TATDN1, TBC1D1, TBC1D12, TBC1D13, TBC1D14, TBC1D16, TBC1D17, TBC1D19, TBC1D2, TBC1D21, TBC1D22B, TBC1D24, TBC1D2B,
TBC1D5, TBC1D7, TBC1D8, TBC1D9B, TBCC, TBCD, TBCEL, TBL2, TBL3, TBPL1, TBX15, TBX19, TBX20, TBX21, TBX3, TBX5, TBX6, TBXAS1, TCAF1, TCEA2, TCEANC2, TCERG1L, TCF12, TCF3, TCHP,
TCIRG1, TCL1A, TCOF1, TCP11L1, TCTN1, TDO2, TDP1, TDRD3, TEAD4, TEC, TECPR2, TEDC1, TEKT1, TEKT3, TELO2, TEN1, TENM3, TENM4, TENT2, TENT4A, TENT5A, TENT5C, TEP1, TERF1, TERF2,
TERF2IP, TES, TET1, TET2, TEX10, TEX2, TEX264, TEX38, TEX53, TEX54, TEX55, TF, TFAM, TFB1M, TFCP2, TFDP1, TFPT, TFRC, TG, TGFB1I1, TGFB3, TGFBI, TGFBR3, TGFBR3L, TGFBRAP1,
TGIF1, TGIF2, TGIF2-RAB5IF, TGM4, TGM6, TGOLN2, TGS1, THAP1, THAP10, THAP11, THAP2, THAP4, THAP5, THAP6, THAP7, THAP9, THBS1, THBS3, THBS4, THEM6, THNSL1, THNSL2, THOC1, THOC2, THOC5,
THOC7, THOP1, THRB, THSD4, THSD7B, THTPA, THUMPD2, TIA1, TIAL1, TIAM2, TICAM2, TIFA, TIGD1, TIGD4, TIMCC, TIMM17B, TIMM22, TIMM44, TIMM50, TIMM9, TIMMDC1, TINAG, TINF2, TIPE2, TIPIN,
TJP2, TK2, TKFC, TLCD1, TLCD3A, TLDC2, TLE1, TLE3, TLE4, TLE5, TLK1, TLK2, TLL2, TLN2, TM2D1, TM2D2, TM2D3, TM4SF1, TM6SF1, TM7SF3, TM9SF2, TM9SF3, TM9SF4, TMBIM1, TMBIM4,
TMC1, TMC4, TMC5, TMC6, TMC8, TMCO4, TMCO5A, TMCO6, TMED1, TMED2, TMED3, TMED4, TMED7, TMED9, TMEFF2, TMEM101, TMEM106B, TMEM107, TMEM109, TMEM11, TMEM116, TMEM117, TMEM120A, TMEM123, TMEM126A,
TMEM126B, TMEM128, TMEM129, TMEM131, TMEM134, TMEM135, TMEM138, TMEM140, TMEM143, TMEM14A, TMEM154, TMEM167A, TMEM167B, TMEM168, TMEM170B, TMEM175, TMEM179B, TMEM18, TMEM183A, TMEM184A, TMEM187, TMEM198, TMEM200B, TMEM200C, TMEM216,
TMEM217, TMEM220, TMEM222, TMEM223, TMEM230, TMEM231, TMEM232, TMEM238, TMEM242, TMEM245, TMEM248, TMEM25, TMEM250, TMEM254, TMEM259, TMEM263, TMEM266, TMEM267, TMEM268, TMEM269, TMEM33, TMEM35B, TMEM37, TMEM39A, TMEM41A,
TMEM41B, TMEM43, TMEM44, TMEM50B, TMEM51, TMEM59, TMEM62, TMEM63A, TMEM63B, TMEM64, TMEM65, TMEM67, TMEM69, TMEM70, TMEM79, TMEM80, TMEM87A, TMEM8B, TMEM91, TMEM94, TMEM9B, TMOD3, TMPO, TMPPE, TMPRSS13,
TMPRSS2, TMPRSS4, TMPRSS7, TMPRSS9, TMTC1, TMUB2, TMX1, TMX2, TMX3, TMX4, TNC, TNFAIP3, TNFRSF10A, TNFRSF10C, TNFRSF11B, TNFRSF18, TNFRSF1A, TNFRSF25, TNFRSF8, TNIK, TNIP1, TNIP2, TNIP3, TNK1, TNK2,
TNKS2, TNNC2, TNNI1, TNNI3, TNNI3K, TNNT1, TNNT2, TNPO1, TNPO2, TNPO3, TNRC18, TNRC6A, TNRC6B, TNRC6C, TNS1, TNS2, TNS3, TNS4, TNXB, TOB1, TOB2, TOE1, TOGARAM2, TOLLIP, TOMM40L,
TOMM5, TOMM6, TOMM7, TONSL, TOP2B, TOP3A, TOP3B, TOP6BL, TOPORS, TOR1A, TOR1AIP1, TOR3A, TOX3, TP53, TP53BP1, TP53BP2, TP53I13, TP53I3, TP53RK, TP53TG5, TPCN1, TPD52L2, TPGS1, TPGS2, TPM1,
TPM3, TPM4, TPPP2, TPPP3, TPR, TPRA1, TPRG1, TPRKB, TRA2A, TRABD, TRADD, TRAF1, TRAF3IP2, TRAF3IP3, TRAF6, TRAF7, TRAJ18, TRAJ39, TRAJ7, TRAK1, TRAM1, TRAP1, TRAPPC12, TRAPPC2, TRAPPC2B,
TRAPPC2L, TRAPPC4, TRAPPC8, TRAPPC9, TRAV13-1, TRBV11-3, TRBV4-2, TRBV6-8, TRERF1, TREX1, TRGV1, TRHDE, TRIB1, TRIB2, TRIB3, TRIM15, TRIM2, TRIM25, TRIM26, TRIM27, TRIM28, TRIM34, TRIM35, TRIM37, TRIM39,
TRIM40, TRIM41, TRIM5, TRIM62, TRIM65, TRIM67, TRIM68, TRIM7, TRIM72, TRIO, TRIP10, TRIP11, TRIP12, TRIP4, TRIP6, TRIR, TRIT1, TRMT11, TRMT112, TRMT13, TRMT44, TRMT61A, TRMT9B, TRMU, TROAP,
TRPC4AP, TRPC5OS, TRPM1, TRPM2, TRPM8, TRPT1, TRPV1, TRPV2, TRPV3, TRPV5, TRUB1, TRUB2, TSACC, TSC1, TSC2, TSC22D1, TSEN15, TSEN34, TSEN54, TSG101, TSLIG1, TSLIG2, TSLIG3B, TSLIG3C, TSLP,
TSN, TSNAX, TSNAX-DISC1, TSNAXIP1, TSPAN10, TSPAN15, TSPAN2, TSPAN31, TSPAN33, TSPOAP1, TSPYL2, TSSC4, TSSK6, TSTD2, TTBK1, TTBK2, TTC1, TTC12, TTC13, TTC17, TTC23, TTC27, TTC31, TTC36, TTC38,
TTC7A, TTC7B, TTC9, TTC9C, TTI1, TTK, TTLL11, TTLL4, TTLL9, TTN, TTYH2, TUBA1A, TUBA1B, TUBA1C, TUBA3D, TUBA3E, TUBA4A, TUBA4B, TUBA8, TUBB2A, TUBB3, TUBB4B, TUBGCP2, TUBGCP3, TUBGCP4,
TUBGCP5, TUBGCP6, TUFM, TULP4, TUT4, TUT7, TVP23B, TWF2, TXLNA, TXLNB, TXLNG, TXN, TXN2, TXNDC12, TXNDC15, TXNDC16, TXNDC17, TXNDC5, TXNIP, TXNL1, TXNL4B, TXNRD1, TXNRD2, TYK2, TYRO3,
TYW2, TYW3, TYW5, TZMP1, U2AF1L4, U2SURP, UACA, UBA2, UBA3, UBA52, UBAC2, UBAP1, UBAP2, UBAP2L, UBASH3A, UBC, UBE2B, UBE2D2, UBE2D3, UBE2D4, UBE2E1, UBE2G2, UBE2H, UBE2J2, UBE2L3,
UBE2M, UBE2N, UBE2Q1, UBE2R2, UBE2S, UBE2V1, UBE2V2, UBE2W, UBE2Z, UBE3A, UBE3B, UBE3D, UBE4B, UBIAD1, UBLCP1, UBN1, UBN2, UBOX5, UBP1, UBQLN1, UBQLN3, UBR7, UBTD1, UBTF, UBXN11,
UBXN2A, UBXN4, UBXN6, UCHL5, UCK2, UCKL1, UCN2, UCP2, UCP3, UEVLD, UFC1, UFD1, UFSP2, UGP2, UGT1A9, UGT8, UHMK1, UHRF2, UIMC1, ULK4, UMODL1, UNC13B, UNC13C, UNC13D, UNC45A,
UNC50, UNK, UPF1, UPF3A, UPK3A, UPP1, UPP2, UPRT, UQCC1, UQCR10, UQCR11, UQCRC1, UQCRC2, UQCRH, URAD, URGCP, URGCP-MRPS24, UROD, UROS, USB1, USE1, USF1, USF2, USF3, USP1,
USP10, USP11, USP13, USP15, USP19, USP2, USP21, USP22, USP24, USP28, USP3, USP30, USP33, USP34, USP36, USP38, USP39, USP4, USP40, USP43, USP44, USP47, USP48, USP54, USP7,
USPL1, UTP11, UTP23, UTP25, UTP4, UTS2B, UVSSA, UXS1, VAC14, VAMP1, VAMP8, VANGL1, VAPA, VAPB, VARS1, VARS2, VASP, VAT1, VAV3, VAX1, VBP1, VCP, VCPIP1, VCPKMT, VDAC2,
VEGFA, VEPH1, VEZF1, VEZT, VGLL4, VIL1, VIM, VIPAS39, VIPR1, VIRMA, VKORC1, VMA12, VMA22, VMAC, VMP1, VPS11, VPS13A, VPS13B, VPS13D, VPS26B, VPS26C, VPS28, VPS29, VPS33A, VPS33B,
VPS35, VPS35L, VPS37C, VPS39, VPS45, VPS4A, VPS51, VPS52, VPS54, VPS72, VPS8, VPS9D1, VRK2, VSNL1, VTI1B, VWA1, VWA3B, VWA5B2, WAC, WAPL, WARS2, WASF2, WASHC4, WASL, WBP1,
WBP11, WBP2, WBP4, WDCP, WDFY3, WDHD1, WDR1, WDR11, WDR12, WDR19, WDR26, WDR27, WDR3, WDR33, WDR37, WDR4, WDR43, WDR44, WDR45B, WDR48, WDR54, WDR59, WDR5B, WDR7, WDR73,
WDR74, WDR75, WDR76, WDR81, WDR82, WDR83, WDR89, WDR90, WDR91, WDTC1, WFDC1, WFDC2, WIPF1, WIPF2, WIZ, WNK1, WNK2, WNT5B, WNT6, WNT7A, WNT7B, WRAP53, WRNIP1, WSB1, WSCD1,
WSCD2, WTAP, WWC1, WWOX, WWP2, WWTR1, XAB2, XAF1, XAGE5, XDH, XIAP, XKR6, XKR7, XPNPEP3, XPO1, XPO4, XPO6, XPO7, XRCC4, XRCC6, XRN2, XRRA1, XTBD1, XXYLT1, XYLT1,
YAE1, YAP1, YARS1, YBEY, YBX1, YBX3, YEATS2, YIF1B, YIPF3, YIPF4, YIPF6, YJU2B, YPEL1, YPEL2, YPEL4, YPEL5, YTHDC1, YTHDF3, YWHAE, YWHAZ, YY1, YY1AP1, ZACN, ZAP70, ZBED1,
ZBED11, ZBED5, ZBED6, ZBP1, ZBTB10, ZBTB11, ZBTB14, ZBTB17, ZBTB20, ZBTB22, ZBTB25, ZBTB26, ZBTB35, ZBTB37, ZBTB38, ZBTB4, ZBTB41, ZBTB44, ZBTB45, ZBTB47, ZBTB5, ZC2HC1C, ZC3H11A, ZC3H18, ZC3H4,
ZC3H6, ZC3H7A, ZC3HC1, ZCCHC17, ZCCHC2, ZCCHC4, ZCCHC8, ZCRB1, ZDHHC1, ZDHHC14, ZDHHC16, ZDHHC17, ZDHHC21, ZDHHC23, ZDHHC3, ZDHHC4, ZDHHC5, ZDHHC8, ZEB1, ZEB2, ZER1, ZFAND1, ZFAND2B, ZFAND3, ZFAND4,
ZFAT, ZFC3H1, ZFHX2, ZFHX4, ZFP1, ZFP30, ZFP36L1, ZFP36L2, ZFP62, ZFP64, ZFP69, ZFP91, ZFP91-CNTF, ZFPM2, ZFR, ZFTRAF1, ZFX, ZFYVE16, ZFYVE9, ZGPAT, ZGRF1, ZHX1, ZHX1-C8orf76, ZHX2, ZIC1,
ZIC4, ZIC5, ZKSCAN1, ZKSCAN2, ZKSCAN3, ZKSCAN4, ZKSCAN8, ZMAT1, ZMAT2, ZMAT4, ZMAT5, ZMIZ1, ZMIZ2, ZMPSTE24, ZMYM1, ZMYM2, ZMYM4, ZMYM5, ZMYND11, ZMYND12, ZMYND19, ZMYND8, ZNF100, ZNF106, ZNF121,
ZNF134, ZNF14, ZNF143, ZNF146, ZNF148, ZNF16, ZNF165, ZNF174, ZNF175, ZNF18, ZNF180, ZNF181, ZNF2, ZNF217, ZNF219, ZNF221, ZNF224, ZNF226, ZNF227, ZNF23, ZNF235, ZNF236, ZNF248, ZNF25, ZNF254,
ZNF260, ZNF263, ZNF264, ZNF266, ZNF274, ZNF276, ZNF277, ZNF280D, ZNF282, ZNF284, ZNF286A, ZNF300, ZNF302, ZNF318, ZNF319, ZNF32, ZNF326, ZNF329, ZNF334, ZNF335, ZNF337, ZNF341, ZNF343, ZNF346, ZNF35,
ZNF383, ZNF384, ZNF394, ZNF395, ZNF398, ZNF408, ZNF41, ZNF418, ZNF419, ZNF420, ZNF43, ZNF431, ZNF432, ZNF438, ZNF442, ZNF460, ZNF462, ZNF484, ZNF486, ZNF487, ZNF491, ZNF493, ZNF496, ZNF497, ZNF500,
ZNF503, ZNF506, ZNF510, ZNF511, ZNF511-PRAP1, ZNF514, ZNF516, ZNF518A, ZNF524, ZNF529, ZNF532, ZNF544, ZNF546, ZNF547, ZNF548, ZNF554, ZNF557, ZNF560, ZNF561, ZNF562, ZNF563, ZNF564, ZNF565, ZNF566, ZNF57,
ZNF572, ZNF573, ZNF574, ZNF579, ZNF580, ZNF581, ZNF582, ZNF583, ZNF585B, ZNF586, ZNF587B, ZNF592, ZNF594, ZNF606, ZNF608, ZNF610, ZNF613, ZNF614, ZNF615, ZNF619, ZNF621, ZNF622, ZNF623, ZNF625, ZNF625-ZNF20,
ZNF629, ZNF638, ZNF639, ZNF644, ZNF646, ZNF648, ZNF649, ZNF653, ZNF658, ZNF667, ZNF668, ZNF670, ZNF670-ZNF695, ZNF671, ZNF672, ZNF675, ZNF677, ZNF682, ZNF684, ZNF688, ZNF689, ZNF691, ZNF692, ZNF703, ZNF706,
ZNF707, ZNF708, ZNF709, ZNF710, ZNF714, ZNF721, ZNF730, ZNF735, ZNF736, ZNF738, ZNF74, ZNF740, ZNF750, ZNF764, ZNF770, ZNF774, ZNF776, ZNF785, ZNF786, ZNF789, ZNF79, ZNF790, ZNF800, ZNF804B, ZNF814,
ZNF827, ZNF829, ZNF830, ZNF843, ZNF846, ZNF85, ZNF853, ZNF875, ZNF98, ZNFX1, ZNHIT1, ZNHIT3, ZNRF2, ZP1, ZPLD1, ZRANB2, ZSCAN20, ZSCAN25, ZSCAN26, ZSCAN29, ZSCAN30, ZSCAN31, ZSCAN32, ZSCAN5A, ZSWIM3,
ZWILCH, ZWINT, ZXDB, ZXDC, ZZEF1, ZZZ3
